Organism: Homo sapiens
Source: Harmonizome dataset HPO Gene-Disease Associations
Set type: phenotype
Association: gene-phenotype associations by mapping disease genes to disease phenotypes
Measurement: association by data aggregation

Genes (61):
AKT1, ALX3, APC, ARMC5, ASCL1, BAP1, BDNF, BRAF, CCBE1, CDKN2A, CHEK2, DICER1, EDN3, ERBB2, FAT4, FOXC2, GABRD, GDNF, GLI3, GPC3, GPC4, KCNAB2, KLLN, MLH1, MN1,
MSH2, MSH6, NBN, NF1, NF2, NME1, NOTCH3, NRAS, OCRL, OFD1, PALB2, PDGFB, PDGFRB, PHOX2B, PIK3CA, PMS2, PRDM16, PTCH1, PTCH2, PTEN, PTPN11, RAF1, RET, RUNX1, SDHB,
SDHC, SDHD, SKI, SMARCB1, SOX2, SUFU, TP53, TSC1, TSC2, VHL, WRN

Gene list: neoplasm of the central nervous system
A neoplasm of the central nervous system. (Human Phenotype Ontology, HP_0100006)
Link: http://compbio.charite.de/hpoweb/showterm?id=HP:0100006
